GO term: GATOR2 complex
Species: Danio rerio
Database: Gene Ontology annotations
Description: A multiprotein subcomplex of the GATOR complex that regulates TORC1 signaling by interacting with the Rag GTPase. In human, this complex consists of WDR24, WDR59, MIOS, SEH1L, and SEC13. In S. cerevisiae, this complex is referred to as SEACAT and contains the Sea2p, Sea3p, Sea4p, Seh1p, Sec13p proteins.
Identifier: GO:0061700
Synonyms: SEACAT complex
Parent terms: is a protein-containing complex; part of Seh1-associated complex
Aspect: cellular component
Evidence codes: IBA biological aspect of ancestor; ISS sequence or structural similarity

Genes annotated directly (3):
- mios (missing oocyte, meiosis regulator, homolog (Drosophila)): part of, ISS
- seh1l (SEH1-like (S. cerevisiae)): part of, ISS
- wdr24 (WD repeat domain 24): part of, ISS; IBA
